Organism: Homo sapiens
Source: Harmonizome dataset PFOCR Pathway Figure Associations 2023
Set type: pathway

Genes (55):
CARD9 CCL2 CCL5 CD48 CD69 CD83 CD84 CD86 CR1 CXCL9 IFI16 IFI44 IFIH1 IFIT1 IFIT2 IFIT3 IFNA1 IFNA13 IFNA5 IFNA6 IFNAR1 IFNB1 IFNG IFNGR1 IFNGR2
IL1B IL6 IRF2 IRF3 IRF5 IRF6 IRF7 IRF9 ISG20 JAK1 JAK2 MX1 MX2 NFKB1 NFKB2 NFKBIA NFKBIB NFKBIE OAS1 OAS2 OAS3 OASL PYCARD STAT1 STAT2
TLR1 TLR2 TLR3 TNF TYK2

Gene list: PMC2680287__F1
Unraveling the complexities of the interferon response during SARS-CoV infection (Pathway Figure Optical Character Recognition, )
Study: PMC2680287
Link: https://pfocr.wikipathways.org/figures/PMC2680287__F1.html
